microRNA set: LGMN
Species: Homo sapiens
Database: miEAA, miRTarBase mature

microRNAs (5):
hsa-miR-192-5p, hsa-miR-215-5p, hsa-miR-26b-5p, hsa-miR-3978, hsa-miR-642a-5p
